CTCF_NB4_hg19_1 (part 2 of 3)
Homo sapiens, Harmonizome dataset ENCODE Transcription Factor Binding Site Profiles

Set type: transcription factor binding site profile
Association: gene-transcription factor binding site profile associations by binding of transcription factor near transcription start site of gene in cell line
Measurement: transcription factor DNA-binding by ChIP-seq

Genes, continued:
HGSNAT, HHEX, HIBADH, HIBCH, HIC1, HIF1A, HIF1AN, HIF3A, HILPDA, HINT1, HINT2, HINT3, HIP1R, HIPK1, HIPK2, HJV, HLCS, HLX, HM13, HMCN1, HMG20A, HMGA1, HMGB3P1, HMGCR, HMGN2,
HMGN3, HMGN4, HMGXB3, HMGXB4, HMMR, HMOX2, HMX2, HNF1A-AS1, HNRNPA2B1, HNRNPA3, HNRNPDL, HNRNPF, HNRNPH1, HNRNPH3, HNRNPK, HNRNPLL, HNRNPU, HNRNPUL1, HNRNPUL2, HNRNPUL2-BSCL2, HOMER3, HOOK2, HOTTIP, HOXA10, HOXA10-HOXA9,
HOXA11, HOXA11-AS, HOXA13, HOXA4, HOXB5, HOXB8, HOXC10, HOXC12, HOXC4, HOXC5, HOXC6, HOXD13, HPCA, HPCAL1, HPD, HPDL, HPS6, HPX, HRK, HROB, HS1BP3, HS3ST1, HS3ST2, HS3ST3B1, HSCB,
HSD17B10, HSD17B11, HSD17B14, HSD17B4, HSD17B6, HSD17B7, HSD3B7, HSD52, HSDL1, HSF2, HSP90AA1, HSP90AB1, HSPA2, HSPA4L, HSPB1, HSPH1, HTR1A, HTR1E, HTR3B, HTR5A, HTR7, HTR7P1, HTRA2, HTRA4, HTT,
HTT-AS, HUNK, HYAL2, HYAL3, HYCC1, HYCC2, HYOU1, IAPP, IARS1, IBA57, ICA1L, ICAM1, ICAM4, ICOSLG, ID2, IDE, IDH1, IDS, IDUA, IER2, IER3, IFFO1, IFI35, IFI6, IFIH1,
IFIT1, IFIT3, IFITM2, IFITM5, IFNB1, IFNG, IFNGR1, IFNGR2, IFNW1, IFRD1, IFT22, IFT25, IFT27, IFT38, IFT46, IFT74, IGBP1, IGF1R, IGF2, IGF2BP1, IGF2BP3, IGF2R, IGFBP3, IGFBP4, IGFBP5,
IGFBP6, IGFBP7, IGFLR1, IGSF11, IGSF22, IKBIP, IKBKB, IKBKE, IKZF2, IKZF3, IKZF5, IL10RA, IL10RB, IL12A, IL12B, IL13, IL13RA2, IL17C, IL17D, IL17RB, IL17RC, IL19, IL1RAP, IL1RAPL2, IL20,
IL27, IL27RA, IL36R, IL4R, IL6, IL6R, ILF2, ILF3, ILK, IMMP2L, IMP3, IMP4, IMPA2, INCENP, INE1, ING2, ING5, INHBE, INIP, INKA1, INKA2, INO80, INO80D, INPP1, INPP5A,
INPP5D, INPP5E, INPP5K, INPPL1, INS, INS-IGF2, INSIG1, INSIG2, INSL6, INSR, INSRR, INSYN2B, INTS1, INTS10, INTS14, INTS15, INTS3, INTS4, INTS7, INTS8, IPO13, IPO7, IPO8, IPO9, IQCN,
IQGAP2, IRAG1, IRAG1-AS1, IRAG2, IRAK1BP1, IRAK2, IRAK4, IREB2, IRF2BP2, IRF2BPL, IRF8, IRF9, IRGM, IRGQ, IRS1, IRS2, IRX3, IRX5, IRX6, ISCA2, ISCU, ISG20, ISG20L2, ISLR2, IST1,
ISY1, ISY1-RAB43, ITFG1, ITFG2, ITGA1, ITGA10, ITGA3, ITGA4, ITGA9, ITGAX, ITGB1BP1, ITGB3, ITGB8, ITLN1, ITLN2, ITM2B, ITM2C, ITPK1, ITPKB, ITPR1, ITPR2, ITPR3, ITPRID2, ITPRIPL2, IVNS1ABP,
IWS1, IZUMO1, IZUMO4, JADE1, JADE2, JADE3, JAG1, JAG2, JAK2, JARID2, JKAMP, JMJD1C, JMJD6, JMJD8, JMY, JPH1, JRK, JUN, JUP, KANK1, KAT2B, KAT5, KAT6B, KATNBL1, KAZALD1,
KBTBD2, KBTBD3, KCNA2, KCNA7, KCNB1, KCND1, KCND2, KCNE1, KCNG3, KCNH1, KCNH4, KCNIP2, KCNJ11, KCNJ12, KCNJ18, KCNJ2, KCNJ5-AS1, KCNJ6, KCNJ8, KCNK13, KCNK15, KCNK5, KCNN4, KCNQ1DN, KCNQ3,
KCNQ5, KCNT1, KCTD11, KCTD12, KCTD15, KCTD18, KCTD19, KCTD6, KCTD8, KDELR1, KDELR3, KDM1A, KDM1B, KDM3B, KDM4C, KDM7A, KEL, KHDC1, KHK, KHNYN, KHSRP, KIAA0040, KIAA0232, KIAA0513, KIAA1191,
KIAA1328, KIAA1549, KIAA1549L, KIAA1671, KIF1B, KIF20A, KIF20B, KIF21A, KIF21B, KIF22, KIF24, KIF26A, KIF26B, KIF27, KIF9, KIFAP3, KIFBP, KIFC2, KIFC3, KIRREL1, KIRREL3-AS3, KISS1R, KIT, KITLG, KIZ,
KL, KLC2, KLC3, KLF1, KLF14, KLF16, KLF7, KLHDC10, KLHDC7B, KLHDC8B, KLHDC9, KLHL12, KLHL18, KLHL20, KLHL22, KLHL27, KLHL30, KLHL35, KLHL42, KLHL5, KLHL7, KLHL8, KLHL9, KLK10, KLLN,
KMO, KMT2A, KMT2D, KMT2E, KMT5A, KMT5B, KPNA6, KPTN, KRABD5, KREMEN2, KRI1, KRIT1, KRT17, KRT20, KRT7, KRT82, KRT8P41, KRTAP10-2, KRTAP10-4, KRTAP5-10, KRTAP5-5, KRTAP7-1, KRTCAP2, KY, KYNU,
L2HGDH, L3HYPDH, L3MBTL1, LACTB2, LAMA5, LAMB2, LAMB3, LAMC1, LAMC3, LAMTOR1, LAMTOR2, LANCL2, LANCL3, LAP3, LAPTM4A, LAPTM4B, LARP1B, LARP7, LASP1, LAT2, LBX2, LCA5L, LCAT, LCE1F, LCE3A,
LCN10, LCN2, LCN8, LCOR, LCORL, LCTL, LDAF1, LDB1, LDHB, LDHC, LDLR, LENEP, LENG9, LEO1, LETM1, LETM2, LETMD1, LGI2, LGI3, LGI4, LGR6, LHB, LHFPL5, LHFPL6, LHFPL7,
LHPP, LHX4, LIAS, LIF, LIG3, LIG4, LILRA5, LIMD1, LIMD2, LIMK2, LIN52, LIN54, LIN7A, LIN7B, LIN7C, LINC00160, LINC00173, LINC00207, LINC00226, LINC00229, LINC00240, LINC00254, LINC00273, LINC00324, LINC00442,
LINC00460, LINC00466, LINC00475, LINC00482, LINC00486, LINC00518, LINC00526, LINC00574, LINC00612, LINC01011, LINC01465, LINC01550, LINC01590, LINC01600, LINC01621, LINC01963, LINC02210, LINC02389, LINC02716, LINC02870, LINC02875, LINC02908, LINC02913, LINC03033, LINC03040,
LINGO1, LIPT1, LIX1, LKAAEAR1, LLGL2, LMAN2L, LMBR1, LMBR1L, LMBRD1, LMNTD2, LMO1, LMOD1, LMOD3, LMTK2, LMTK3, LNX2, LOC100128076, LOC100128164, LOC100128239, LOC100128531, LOC100130093, LOC100130238, LOC100130417, LOC100130950, LOC100130987,
LOC100131655, LOC100132111, LOC100132352, LOC100132356, LOC100132891, LOC100133286, LOC100190940, LOC100192426, LOC100268168, LOC100287042, LOC100287944, LOC100288069, LOC100288181, LOC100288748, LOC100289473, LOC100289561, LOC100335030, LOC100499194, LOC100505478, LOC100505549, LOC100505622, LOC100505658, LOC100505978, LOC100506368, LOC100506474,
LOC100506746, LOC100507140, LOC100507250, LOC100507373, LOC100507501, LOC100507577, LOC100507600, LOC100630918, LOC100630923, LOC100652770, LOC113230, LOC145783, LOC148413, LOC150776, LOC150935, LOC153684, LOC154449, LOC154761, LOC200772, LOC253044, LOC256880, LOC283194, LOC283335, LOC283731, LOC284009,
LOC284080, LOC284294, LOC284632, LOC284648, LOC284837, LOC284950, LOC285626, LOC285847, LOC286190, LOC339593, LOC344967, LOC388553, LOC389247, LOC389765, LOC391322, LOC401463, LOC439994, LOC440028, LOC440117, LOC440600, LOC440700, LOC63930, LOC642852, LOC643542, LOC644838,
LOC646762, LOC646938, LOC646999, LOC648691, LOC648987, LOC653486, LOC727710, LOC727896, LOC728084, LOC728743, LOC729609, LOC729966, LOC730101, LOC730102, LOC730668, LOC81691, LOC90784, LOC91450, LOC93432, LOC93622, LOH12CR2, LONP1, LOX, LOXHD1, LOXL1,
LPA, LPAR2, LPCAT2, LPCAT3, LPCAT4, LPGAT1, LPIN1, LPIN3, LPXN, LRCH1, LRFN2, LRIF1, LRIG2, LRP1, LRP10, LRP11, LRP4, LRP5L, LRRC1, LRRC10, LRRC10B, LRRC25, LRRC34, LRRC36, LRRC37A3,
LRRC3C, LRRC41, LRRC42, LRRC46, LRRC49, LRRC4C, LRRC58, LRRC59, LRRC71, LRRC8B, LRRC8C, LRRC8C-DT, LRRFIP2, LRRK1, LRRN3, LRRTM3, LRWD1, LSG1, LSM11, LSM14B, LSM4, LSMEM1, LSS, LTB4R2, LTBP1,
LTBP2, LTC4S, LUC7L2, LURAP1L, LY75, LY75-CD302, LYL1, LYN, LYPD6, LYPLAL1, LYRM4, LYRM9, LYSET, LYSMD3, LYST, LZIC, LZTR1, LZTS2, M6PR, MACC1, MACF1, MACROD1, MACROH2A2, MAD2L1, MAD2L1BP,
MADCAM1, MADD, MAF, MAFA, MAFB, MAFG, MAFG-AS1, MAGEA8, MAGEB2, MAGED1, MAGEL2, MAGIX, MAIP1, MALL, MAML2, MAML3, MAN1C1, MAN2A1, MAN2A2, MAN2B2, MAN2C1, MANSC1, MAP1LC3B, MAP1LC3C, MAP2,
MAP2K1, MAP2K7, MAP3K1, MAP3K12, MAP3K14, MAP3K15, MAP3K20, MAP3K3, MAP3K4, MAP3K5, MAP3K6, MAP4K2, MAP4K4, MAP4K5, MAP6D1, MAP7, MAPK1, MAPK14, MAPK1IP1L, MAPK7, MAPK8IP3, MAPK9, MAPKAPK3, MAPKBP1, MAPT,
MARCHF2, MARCHF3, MARCHF5, MARCHF7, MARCHF9, MARCKS, MARCKSL1, MARCO, MARF1, MARK2, MARK2P9, MARK3, MARS1, MARVELD1, MAST1, MASTL, MAT1A, MAT2A, MAT2B, MATCAP1, MATN1, MATN2, MATN4, MAVS, MAX,
MAZ, MB, MBD2, MBD3, MBD5, MBD6, MBNL3, MBOAT1, MBP, MBTPS2, MC1R, MC3R, MC5R, MCEMP1, MCFD2, MCIDAS, MCM10, MCM3, MCM3AP, MCM3AP-AS1, MCM5, MCMBP, MCRIP1, MCTP1, MCUR1,
MDC1, MDM2, MDN1, MDP1, MEAF6, MEAK7, MECOM, MECR, MED11, MED12L, MED13, MED14, MED17, MED20, MED21, MED22, MED23, MED26, MED4, MEF2D, MEG3, MEGF10, MEGF11, MEGF6, MEGF8,
MEIS1, MELTF, MELTF-AS1, MEPCE, MEPE, MERTK, MESD, MESP1, MESP2, MEST, MESTIT1, METAP1, METRN, METTL14, METTL17, METTL21A, METTL23, METTL25, METTL25B, METTL2A, METTL2B, METTL5, METTL6, METTL8, MEX3A,
MEX3B, MEX3C, MFF, MFN2, MFSD8, MGAT5B, MGC12916, MGC16025, MGC16275, MGC72080, MGME1, MGRN1, MGST3, MICAL1, MICAL2, MICAL3, MICALL2, MID1IP1, MIDN, MIEN1, MIER3, MIF, MIF4GD, MINDY1, MINDY2,
MINPP1, MIOX, MIPEP, MIR100HG, MIR101-1, MIR101-2, MIR1181, MIR1207, MIR1224, MIR1226, MIR1228, MIR1229, MIR1237, MIR1238, MIR124-3, MIR1245A, MIR1245B, MIR1252, MIR126, MIR1260B, MIR1281, MIR1287, MIR129-1, MIR1293, MIR1306,
MIR130A, MIR1322, MIR1324, MIR138-1, MIR139, MIR141, MIR142, MIR143, MIR145, MIR1469, MIR148A, MIR148B, MIR153-1, MIR1538, MIR155HG, MIR17, MIR17HG, MIR181C, MIR184, MIR18A, MIR1908, MIR191, MIR1915, MIR1915HG, MIR193A,
MIR197, MIR19A, MIR200C, MIR202, MIR21, MIR210, MIR22, MIR23A, MIR23AHG, MIR24-1, MIR24-2, MIR25, MIR26A1, MIR27A, MIR2861, MIR29A, MIR3074, MIR3124, MIR3128, MIR3130-1, MIR3130-2, MIR3131, MIR3148, MIR3155A, MIR3155B,
MIR3158-1, MIR3158-2, MIR3185, MIR3189, MIR3190, MIR3191, MIR3196, MIR3198-2, MIR320B1, MIR330, MIR33B, MIR3529, MIR3613, MIR3614, MIR3615, MIR3618, MIR3648-1, MIR3651, MIR3654, MIR3659, MIR365A, MIR3663, MIR3678, MIR3684, MIR3687-1,
MIR3692, MIR375, MIR3907, MIR3912, MIR3913-1, MIR3913-2, MIR3917, MIR3925, MIR3939, MIR3940, MIR3960, MIR425, MIR4253, MIR4254, MIR4257, MIR4291, MIR4294, MIR4319, MIR4322, MIR4323, MIR4324, MIR4436A, MIR4437, MIR4439, MIR4443,
MIR4453, MIR4453HG, MIR4488, MIR449A, MIR449B, MIR449C, MIR4500HG, MIR4505, MIR4513, MIR4514, MIR4515, MIR4522, MIR4531, MIR4645, MIR4647, MIR4649, MIR4651, MIR4652, MIR4655, MIR4658, MIR4666A, MIR4672, MIR4678, MIR4686, MIR4687,
MIR4690, MIR4695, MIR4697, MIR4711, MIR4712, MIR4724, MIR4729, MIR4734, MIR4738, MIR4739, MIR4740, MIR4746, MIR4757, MIR4761, MIR4777, MIR4781, MIR4782, MIR4783, MIR4784, MIR4785, MIR4787, MIR4801, MIR484, MIR548A2, MIR548K,
MIR548Q, MIR548W, MIR567, MIR589, MIR601, MIR614, MIR615, MIR618, MIR638, MIR646HG, MIR663A, MIR663B, MIR675, MIR7-2, MIR708, MIR759, MIR760, MIR762, MIR769, MIR770, MIR885, MIR9-1, MIR9-2HG, MIR92B, MIR93,
MIR937, MIR942, MIRLET7I, MIS18BP1, MISO1, MITD1, MIX23, MKNK1, MKNK2, MKS1, MLEC, MLF2, MLKL, MLLT1, MLLT10P1, MLLT11, MLLT3, MLLT6, MLST8, MLX, MMAA, MMACHC, MMD2, MMP10, MMP11,
MMP14, MMP16, MMP17, MMP9, MND1, MOAP1, MOB1A, MOB1B, MOB3A, MOB3B, MOCOS, MOGS, MON1A, MON1B, MORC2-AS1, MORC4, MORF4L1, MORF4L2, MORN3, MORN5, MOSPD3, MOV10, MPC1, MPG, MPLKIP,
MPV17L2, MPZL1, MRAS, MREG, MRGPRF, MRGPRG, MRGPRG-AS1, MRGPRX4, MRM1, MRM2, MROH8, MRPL1, MRPL10, MRPL11, MRPL12, MRPL17, MRPL23, MRPL30, MRPL34, MRPL38, MRPL39, MRPL4, MRPL41, MRPL42, MRPL46,
MRPL51, MRPL54, MRPL58, MRPS11, MRPS12, MRPS16, MRPS18C, MRPS2, MRPS27, MRPS28, MRPS30, MRPS31, MRPS33, MRPS34, MRPS35, MRPS5, MRPS7, MRRF, MS4A15, MS4A6E, MS4A7, MS4A8, MSC, MSH3, MSH6,
MSI1, MSL3, MSN, MSRB1, MSRB3, MST1, MST1P2, MT1DP, MT1IP, MT1X, MT2A, MT3, MTARC1, MTDH, MTERF1, MTF1, MTF2, MTFMT, MTFP1, MTFR1, MTG2, MTHFD1L, MTHFD2, MTHFS, MTIF2,
MTMR3, MTMR4, MTMR6, MTMR9, MTO1, MTOR, MTRES1, MTX1, MUC1, MUC5B, MUCL1, MUCL3, MUS81, MVB12A, MVD, MXD1, MXD3, MXI1, MYADM, MYBL1, MYC, MYCBP2, MYCL, MYCN, MYCNOS,
MYEOV, MYG1, MYH10, MYH16, MYH7B, MYL12A, MYL6, MYL6B, MYL9, MYLIP, MYLK4, MYNN, MYO15B, MYO18A, MYO19, MYO1B, MYO1D, MYO1F, MYO1G, MYO1H, MYO7A, MYOCD, MYOD1, MYOF, MYOG,
MYOM3, MYORG, MYPOP, MYRF, MYSM1, MZT2A, MZT2B, N4BP2, N4BP2L2, NAA20, NAA38, NAA40, NAA50, NAA80, NABP2, NADK, NADK2, NAE1, NAGA, NAGK, NANOS1, NANOS2, NAP1L1, NAPA, NAPB,
NARS2, NASP, NAT10, NAXD, NBN, NBPF10, NBPF7P, NBR1, NBR2, NCALD, NCAM2, NCAPD2, NCAPG2, NCBP2, NCBP3, NCEH1, NCF2, NCK1, NCKAP1L, NCKIPSD, NCOA2, NCOA3, NCOA4, NCOA5, NCOA7,
NCOR1, NCOR2, NCR2, NCR3LG1, NDE1, NDRG3, NDST3, NDUFA6, NDUFA7, NDUFA8, NDUFAB1, NDUFAF3, NDUFAF4, NDUFAF6, NDUFB10, NDUFB11, NDUFB3, NDUFB6, NDUFB7, NDUFB9, NDUFS7, NDUFV1, NDUFV2, NECAB2, NECAP2,
NECTIN1, NECTIN2, NEDD4, NEDD4L, NEGR1, NEK1, NEK5, NEK7, NEK8, NELFA, NEMF, NEO1, NES, NETO2, NEU1, NEURL1B, NEURL2, NEURL3, NEUROG2, NFAM1, NFASC, NFAT5, NFATC3, NFATC4, NFE2,
NFE2L2, NFIB, NFIL3, NFKB2, NFKBIA, NFKBIE, NFKBIL1, NFS1, NFU1, NFX1, NFYA, NGDN, NGEF, NGFR, NHEJ1, NHERF1, NHLRC1, NHSL1-AS1, NHSL2, NHSL3, NIBAN1, NIBAN2, NICN1, NICOL1, NIFK,
NIP7, NIPAL1, NIPAL3, NIPBL, NIPSNAP2, NIT1, NKAIN2, NKD1, NKD2, NKTR, NKX2-1, NLE1, NLRP8, NLRX1, NMB, NME1, NME1-NME2, NME2, NME3, NME9, NMI, NMNAT1, NMRAL1, NMT2, NMUR1,
NNAT, NOAZFP, NOB1, NOC3L, NOG, NOL11, NOL3, NOL4L, NOL7, NOL9, NOM1, NOMO1, NOMO3, NONO, NOP10, NOP53, NOPCHAP1, NOTUM, NOXA1, NPAT, NPBWR1, NPBWR2, NPC1, NPC1L1, NPC2,
NPDC1, NPFF, NPM1, NPPA-AS1, NPPB, NPPC, NPR1, NPR2, NPR3, NPRL2, NPTX1, NPY1R, NPY2R, NQO2, NR1H3, NR1I2, NR2C1, NR2C2AP, NR2F1, NR2F2, NR4A1, NR4A2, NR4A3, NR5A1, NR6A1,
NRARP, NRBF2, NRBP1, NRCAM, NRF1, NRG2, NRGN, NRN1, NRN1L, NRP1, NRTN, NRXN2, NSA2, NSFL1C, NSG1, NSG2, NSMCE4A, NSUN2, NSUN4, NT5C, NT5C1A, NT5DC1, NT5DC2, NTAN1, NTAQ1,
NTHL1, NTMT1, NTRK1, NTRK2, NTRK3, NTS, NTSR1, NUCKS1, NUDCD2, NUDCD3, NUDT1, NUDT15, NUDT16L1, NUDT17, NUDT18, NUDT19, NUDT2, NUDT22, NUDT3, NUDT7, NUDT8, NUDT9, NUP107, NUP153, NUP205,
NUP210, NUP210P1, NUP43, NUS1, NUSAP1, NWD1, NWD2, NXF1, NXN, NXPH3, NXPH4, NXT1, NYAP1, OAF, OARD1, OC90, OCA2, OCIAD2, OCRL, OCSTAMP, ODAD1, ODAD3, ODAD4, ODR4, OGFOD3,
OIP5, OLFML2A, OLFML2B, OLFML3, OLIG1, OLIG2, OMA1, OMP, OPA1, OPN5, OPRL1, OPTN, OR11G2, OR13H1, OR2A14, OR2A2, OR2A25, OR2AE1, OR2C3, OR2L13, OR2T1, OR3A4P, OR4K2, OR4N4, OR4N5,
OR4S1, OR51B5, OR51M1, OR7E91P, ORAI1, ORAI2, ORAI3, ORC1, ORC2, ORC4, ORC6, OS9, OSBPL3, OSBPL5, OSBPL7, OSCP1, OSGEPL1, OSGIN1, OSM, OST4, OSTC, OTOP2, OTOR, OTOS, OTUD3,
OTULIN, OTULINL, OTX1, OVCA2, OXLD1, OXR1, OXT, OXTR, P2RX4, P2RX7, P2RY1, P2RY11, P2RY13, P2RY2, P3H1, P3H4, P4HA1, P4HTM, PA2G4, PABPC1, PABPC1L, PABPC4, PACRGL, PACS1, PACSIN3,
PADI2, PADI6, PAFAH1B2, PAFAH2, PAGR1, PAH, PAICS, PAIP1, PAIP2, PAIP2B, PAK1, PAK6, PALD1, PALM3, PAN2, PAN3, PAN3-AS1, PANK2, PANK4, PAPOLA, PAQR4, PAQR8, PARK7, PARL, PARM1,
PARP1, PARP10, PARP14, PARP3, PARP6, PATZ1, PAX2, PAX5, PAX9, PAXBP1, PAXX, PBLD, PBXIP1, PCBD2, PCBP1, PCBP1-AS1, PCBP2, PCCB, PCDH1, PCDH12, PCDH15, PCDH7, PCDH8, PCDHA1, PCDHA10,
PCDHA11, PCDHA12, PCDHA13, PCDHA2, PCDHA3, PCDHA4, PCDHA5, PCDHA8, PCDHB10, PCDHB11, PCDHB12, PCDHB13, PCDHB14, PCDHB15, PCDHB16, PCDHB17P, PCDHB18P, PCDHB2, PCDHB3, PCDHB5, PCDHB6, PCDHB7, PCDHB9, PCDHGA1, PCDHGA10,
PCDHGA11, PCDHGA12, PCDHGA2, PCDHGA3, PCDHGA4, PCDHGA6, PCDHGA7, PCDHGA8, PCDHGA9, PCDHGB1, PCDHGB2, PCDHGB3, PCDHGB5, PCDHGB6, PCDHGB7, PCED1A, PCED1B, PCF11, PCGEM1, PCGF1, PCGF2, PCIF1, PCM1, PCNA, PCNP,
PCNT, PCNX1, PCOLCE, PCOTH, PCP4, PCSK1N, PCSK7, PCTP, PDCD1, PDCD11, PDCD2, PDCD4, PDE11A, PDE3A, PDE3B, PDE4A, PDE5A, PDE9A, PDGFRA, PDGFRB, PDGFRL, PDIA6, PDK2, PDLIM2, PDLIM7,
PDRG1, PDS5A, PDS5B, PDSS2, PDZD7, PDZD9, PEAK1, PEAR1, PEBP4, PEG10, PELI1, PELI3, PELO, PENK, PER2, PERM1, PES1, PET117, PEX1, PEX26, PEX5, PEX7, PFDN2, PFDN4, PFKFB4,
PFKL, PFKM, PGAM1, PGAP3, PGBD2, PGCKA1, PGD, PGLS, PGLYRP2, PGM2L1, PGPEP1, PGRMC2, PHACTR3, PHACTR4, PHAX, PHC1, PHETA2, PHF11, PHF12, PHF19, PHF5A, PHF7, PHKA2, PHKB, PHKG1,
PHLDA1, PHLDA2, PHLDB1, PHLDB3, PHLPP1, PHOSPHO2, PHOSPHO2-KLHL23, PHTF2, PHYKPL, PI4K2B, PIERCE1, PIEZO1, PIGC, PIGF, PIGH, PIGL, PIGN, PIGO, PIGP, PIGV, PIGW, PIGZ, PIK3AP1, PIK3CA, PIK3IP1,
PIK3R1, PIK3R2, PILRA, PIM1, PIM2, PIN1, PINK1, PINX1, PIP5K1C, PIR, PISD, PITPNC1, PITPNM1, PIWIL1, PIWIL3, PJA2, PKHD1, PKN1, PKN2, PKN3, PKNOX2, PKP4, PLAA, PLAAT5, PLAGL1,
PLAGL2, PLAU, PLAUR, PLBD2, PLCB1, PLCB2, PLCB3, PLCD3, PLCG2, PLCL1, PLEC, PLEKHA2, PLEKHA3, PLEKHA6, PLEKHA7, PLEKHA8, PLEKHA8P1, PLEKHB2, PLEKHG1, PLEKHG2, PLEKHG4, PLEKHG5, PLEKHG7, PLEKHH1, PLEKHJ1,
PLEKHO2, PLGRKT, PLK1, PLK2, PLK3, PLOD3, PLPP3, PLPP5, PLPP6, PLRG1, PLSCR3, PLXDC1, PLXNA2, PLXNB3, PLXNC1, PMPCB, PMS2, PMS2P3, PMS2P4, PMS2P5, PMVK, PNISR, PNKD, PNMT, PNOC,
PNPLA3, PNPLA4, PNPLA6, PNPLA7, PNRC1, PNRC2, POC1A, POC1B, POC1B-GALNT4, POFUT1, POFUT3, POGK, POGLUT2, POLA1, POLDIP3, POLG2, POLH, POLI, POLM, POLQ, POLR1B, POLR1D, POLR1F, POLR1G, POLR2C,
POLR2D, POLR2H, POLR2J, POLR2J3, POLR2J4, POLR2L, POLR3A, POLR3B, POLR3E, POLR3H, POM121L2, POMK, POMP, POMT1, POMT2, PON3, POP1, POP7, POPDC1, POR, POU2F1, POU2F2, POU2F3, POU4F1, POU5F2,
POU6F1, PPA2, PPARD, PPARGC1B, PPAT, PPBPP2, PPFIA1, PPFIBP1, PPFIBP2, PPIA, PPIB, PPIF, PPIH, PPIL1, PPIL4, PPIL6, PPM1D, PPM1F, PPM1G, PPM1H, PPM1J, PPOX, PPP1CB, PPP1R14B, PPP1R16B,
PPP1R3B, PPP1R3D, PPP1R3E, PPP1R42, PPP1R9B, PPP2CB, PPP2R2A, PPP2R5A, PPP2R5C, PPP2R5E, PPP3CA, PPP3CA-DT, PPP3R1, PPP4R2, PPP4R3B, PPP5C, PPP6C, PPP6R2, PPRC1, PPY, PPY2P, PRAC2, PRADC1, PRAF2, PRAME,
PRCD, PRDM1, PRDM10, PRDM10-DT, PRDM4, PRDM8, PRDM9, PRDX5, PREB, PRELID1, PRELID2, PRELID3B, PREP, PRICKLE1, PRICKLE3, PRICKLE4, PRIM2, PRIMA1, PRKAA1, PRKAB1, PRKAB2, PRKAG1, PRKAG2, PRKCB, PRKCD
